# Decreased Spleen Weight (MP:0004953)

Organism: Mus musculus
Source: Enrichr library KOMP2 Mouse Phenotypes 2022
Set type: genes associated with a phenotype
Resource: https://www.mousephenotype.org/

Genes (33):
Tenm4 Pard3 Itga11 Tm4sf20 Rac2 Pou2af1 Fastkd2 Nsun5 Pcm1 Clock Rnf168 Kcnma1 Elmod1 Card11 Usp45 Fbxl3 Tbc1d8b Rnf10 Trim9 Snd1 Blnk Lep Eif4g1 Cul4a Rab39b
Clstn3 Adh5 Afdn Abhd13 Vgf Lepr Trim50 Ctss
